Organism: Homo sapiens
Source: Harmonizome dataset Biocarta Pathways
Set type: pathway
Association: protein-pathway associations from curated pathways
Measurement: association by literature curation

Genes (15):
- CAMK2B (calcium/calmodulin dependent protein kinase II beta)
- CREB1 (cAMP responsive element binding protein 1)
- CSNK2A1 (casein kinase 2 alpha 1)
- FOS (Fos proto-oncogene, AP-1 transcription factor subunit)
- GRB2 (growth factor receptor bound protein 2)
- HRAS (HRas proto-oncogene, GTPase)
- JUN (Jun proto-oncogene, AP-1 transcription factor subunit)
- LAMTOR5 (late endosomal/lysosomal adaptor, MAPK and MTOR activator 5)
- MAP2K1 (mitogen-activated protein kinase kinase 1)
- MAPK3 (mitogen-activated protein kinase 3)
- PTK2B (protein tyrosine kinase 2 beta)
- RAF1 (Raf-1 proto-oncogene, serine/threonine kinase)
- SHC1 (SHC adaptor protein 1)
- SOS1 (SOS Ras/Rac guanine nucleotide exchange factor 1)
- SRC (SRC proto-oncogene, non-receptor tyrosine kinase)

Gene list: calcium signaling by hbx of hepatitis b virus
Link: http://cgap.nci.nih.gov/Pathways/BioCarta/h_HBxPathway
